Alkaptonuria
Rattus norvegicus, PathWhiz, Enrichment Map gene sets

Identifier: PW000180
Note: members projected from human orthologs

Genes (13):
Ddc Comt Tyr Hgd Fah Dbh Mif Dct Aoc1 Aldh3a1 Haao Maoa Got1
